Gene set: SiHa
Species: Homo sapiens
Database: Enrichr library DepMap WG CRISPR Screens Broad CellLines 2019
Set type: genes whose CRISPR knockout reduces the fitness of a cancer cell line
Resource: https://depmap.org/

Genes (229):
AAAS, ABCG1, ABHD17A, ACOT12, ACTG1, ADAR, ALX3, ANKS6, ARHGAP23, ARHGEF7, ARID3A, ASF1B, ASH2L, ASNS, ATP5F1A, ATP5MG, ATP5PB, ATP5PO, AZIN1, BCAN, BICDL2, BRD2, BTAF1, CA5A, CACNA1A,
CAND1, CARM1, CCNC, CD1D, CDH5, CEP55, CHKA, CHST8, CHTF18, CHTOP, CIT, CKS1B, COA5, COG6, COQ7, COX10, CPAMD8, CREBBP, CRIPT, CS, CSH2, CTAGE9, CTDNEP1, CTDSP2, CWC25,
CYP4F11, DCAF15, DDX39B, DNAJC19, DNM1, DPH2, DPPA5, DPY30, DSCC1, EGLN2, EIF2AK4, EXT1, EXT2, FBXO47, FDX1, FGFR1, FIS1, FKBP1A, FPGS, GLIS2, GNG13, GOLGA6L6, GON4L, GPR61, GTF2F1,
H2AC18, H2BC18, H2BC21, H2BC3, HJV, HNRNPA2B1, HOMER3, HSD11B1L, INO80B, IPPK, ISCA1, ITGAV, ITGB5, KAT7, KCTD10, KDM4A, KEAP1, KIF18B, KLF5, KPNA6, KRT18, LAMTOR1, LARP1, LIAS, LIPT1,
LSM10, LST1, LYRM2, MAPKAP1, MAST3, MBD3L2, MCRS1, MDH2, MED16, MED24, MED25, MED31, MEIOC, MEX3A, MIB1, MINDY1, MINDY2, MPC2, MRPL37, MRPL44, MRPS18C, MRPS2, MRPS28, MSRB1, MT2A,
MTRNR2L1, MZF1, NAGLU, NAMPT, NDUFA10, NDUFA9, NDUFAF4, NDUFAF7, NDUFB2, NDUFB3, NDUFB7, NDUFB9, NDUFC2, NDUFS1, NDUFS3, NDUFS7, NDUFS8, NDUFV2, NMNAT1, NOA1, NPIPA5, NPIPB6, ODAD1, OGFR, OPA1,
OR7G3, PAGR1, PDCD6IP, PDCL, PDK2, PDS5A, PEX1, PFAS, PFDN4, PGLYRP1, PGM3, PGPEP1, PI4KB, PPP1R14B, PRODH2, PRUNE1, PSAT1, PTAR1, RARRES2, RFK, RHBDF1, RHEB, RHPN1, RPIA, SAMD4B,
SAP130, SCNM1, SDHAF1, SETD1B, SGPP1, SLBP, SLC1A5, SLC25A25, SLC2A1, SLC30A9, SLC38A2, SLC4A5, SMARCA4, SMUG1, SPAG5, SPDYE1, SUPT20H, TADA1, TADA2B, TAF12, TAF3, TAF5L, TAF6L, TAMALIN, TBC1D29P,
TEFM, TEPSIN, TEX101, TFAP4, TIGD1, TMT1A, TPK1, TRIP13, TSACC, TUBB4A, TWF1, TXNDC17, TYMS, UAP1, UBE3A, UGP2, UPF3A, UXS1, VPS72, WBP1L, WDR59, WDR83OS, XYLT2, YME1L1, YPEL1,
YPEL3, ZER1, ZNF133, ZNF629
